Organism: Homo sapiens
Source: Enrichr library DepMap WG CRISPR Screens Broad CellLines 2019
Set type: genes whose CRISPR knockout reduces the fitness of a cancer cell line
Resource: https://depmap.org/

Genes (424):
SAMD4A, GOLGA6L6, SMIM7, RBFA, KRTAP19-3, LEO1, PITRM1, APOC1, TFG, SMARCC1, RFK, PIP5K1A, ARHGAP9, ITGAV, STAMBP, GNPNAT1, RAB7A, STXBP3, KIAA1143, MRPS2, ZBTB7A, SLC39A10, TMED10, TRUB2, FAM120A2P,
WDR83, BRMS1, KRTAP10-9, NUBPL, ZNF133, TSC2, CHTOP, MBTD1, PPCDC, RNF103, KIF27, CCND3, PRAMEF17, CCDC78, WASHC5, TRMT10C, LCMT1, OGDH, DSCC1, POLQ, FUBP1, LIMS1, MRPL22, SOCS3, AKIRIN1,
TAF1A, RBM4, MINDY2, RETREG3, CLUH, NSRP1, LAMTOR1, NDUFS7, QRICH1, GPHRA, TRA2A, FBXL18, MRPL1, COX18, SCAF8, CDV3, TIGD1, OR7G2, YWHAZ, CCDC85B, LAIR1, TMEM127, PAK2, SLC31A1, NDUFC1,
RBIS, DPY30, YAP1, AHCYL1, WDR54, GEMIN2, FURIN, PPP4R3A, DNAJB6, RBM27, BRAT1, KRTAP15-1, KDSR, SGPP1, MYCBP, KHSRP, PIGL, CTAGE9, HNF1B, DEPDC1, ARID2, CTC1, PNISR, TUBD1, TEPSIN,
FAM219A, SLC4A7, UFSP2, HSBP1, WDR83OS, CDC50A, ARID1B, EPC2, SLC25A19, KPNA2, USP19, NME6, OR4N2, FAAP20, PARD6B, MRPS30, APRT, INTS12, LYRM2, CIAO2A, VPS39, SOX15, KRTAP19-8, ARID4B, SPTSSA,
CEP152, SAP130, ACTR3, PGM3, NDUFA10, NDUFC2, GMEB2, ACACA, ELMO2, DARS2, CLPB, TBP, C8orf33, ATP5PF, CCDC51, GTF3C3, SPDYE1, ZNF511, CLPS, MRPL51, CAD, ACAD9, CLK2, CPAP, RAPGEF1,
PARD3, ACSL3, NDUFB7, ABCG1, NUP37, ITGB5, FGFR1, ANKRD17, STT3B, TIMMDC1, NDUFAF4, COQ5, NME2, C19orf67, ENSA, SLC25A28, DAZAP1, SPICE1, CHTF18, COX4I1, TMCO6, NDUFS1, COA5, NDUFB2, DNMT1,
MRPS18C, EGLN1, OR2A1, NDUFB9, DERL2, DLD, NUP58, UBIAD1, ESPN, PCNX3, CEP97, AMD1, YTHDF2, TYMS, ARHGEF7, ASF1B, IWS1, NMNAT1, KCTD10, COA6, ZEB1, KLHDC8A, HSPA1A, PPP1CC, COP1,
TBL1XR1, POC1A, OR8A1, MRPL58, TRIR, TSC1, ELOF1, MRPL44, DCPS, FMO1, PSAT1, C1orf74, DET1, PPME1, PGPEP1, UMPS, TRIP12, ARMC5, IRS2, PGP, ATP5F1A, ELAVL1, B3GNT3, MTRFR, STX4,
AAAS, MRPL46, KLF7, RBM34, SOX9, KXD1, UFC1, TFB1M, PTCD1, SETD5, LIN52, ACTG1, IFNLR1, RAC3, MRPL47, TRAF2, SACK1D, DDX19B, XPOT, FOXA2, COX6A1, RPUSD4, FOXL2, OPA1, FH,
RTKN, RBM18, NAGLU, FAM229A, CAB39, MTERF4, LTB4R2, UCN, DDA1, ASH2L, SHLD1, DPPA5, CYP4F11, CDCA3, SLC4A5, EGLN2, SLC12A7, H2BC3, RNF123, SMUG1, RFFL, OST4, MEN1, SEMA3F, NDUFA5,
RBSN, PLEKHN1, METTL23, KNTC1, CS, CYFIP1, MAPKAP1, MXRA7, VPS8, GATC, TM7SF2, RAB10, CBLN1, CSDE1, CTU1, ACOT12, TNS3, H3-3B, NSUN4, CARS2, VAC14, IPPK, VPS36, ALG8, KCNK5,
AMER2, MRM3, COQ7, ECSIT, MZF1, CYB5R4, STK11, GFPT1, NUP188, PMM2, HNRNPCL1, BOD1L1, RNF6, YME1L1, RHOA, PSMF1, PTPRU, OR2A4, PXN, SLX9, NDUFA9, NDUFB5, VPS45, ARMC6, COPS9,
WBP1L, PIGH, DLST, GTPBP10, BRD2, ARPC2, VDAC1, PEX1, CKS1B, FANCM, PTMA, AIP, UGP2, PKN2, ASPM, BAMBI, PIK3CA, SAMD4B, RRAGC, MTRF1L, TGFBRAP1, CHAMP1, SLC2A1, TM2D2, TPM4,
PDCD6IP, BCL9L, PRSS50, PPIAL4D, KMT2A, PRKCI, DPPA2, UTP6, HS6ST1, OGA, GTF2F1, FABP5, RMND1, PPCS, ITPK1, NDUFB3, ILK, TAGLN3, CEP55, GTF2H2, ZNF658, CAND1, ANKRD11, SMARCA4, ARF1,
MRPL23, RPUSD3, CDH2, EAPP, SPG21, WBP4, MRPL37, C19orf25, UXS1, ANKS6, ARHGEF5, LIAS, DDX17, NUP50, DNAJA1, H2AC18, TRIP13, COX19, CCP110, COXFA4, LINC02875, CFAP410, RPIA, CLCC1, JHY,
SEPHS1, SLC3A2, NAMPT, VCPIP1, CEP135, TREML2, IDH3A, KIF20A, NDUFS8, PYURF, SET, RPUSD2, CHD1, LIPT1, KRT17, ATP5PB, CTBP2, UAP1, NOA1, MRM2, VPS54, SCAF4, NDUFAF1, MTG1

Set: PaCaDD-165
